PMC6531879 F4
Homo sapiens, Enrichr library PFOCR Pathways 2023

Study: PMC6531879
Set type: genes read from a pathway figure of a published paper
Resource: https://pfocr.wikipathways.org/

Genes (19):
FLNA, EGFR, TRAF2, JUN, SRF, DAO, TRAF6, DAXX, MOS, ATF2, EGF, TAB2, BDNF, GRB2, NGF, CD14, FAS, ECSIT, MAX
